Organism: Drosophila melanogaster
Source: FlyEnrichr library GO Biological Process GeneRIF
Set type: genes linked to the term through PubMed papers that mention both

Genes (18):
shrb apt san Lis-1 Myc polo sima puff Khc hop dome trr Pten pav vtd piwi wac wdp

Set: negative regulation of cell division (GO:0051782)
